2,4-dienoyl-CoA reductase (NADPH) activity
Caenorhabditis elegans, Gene Ontology annotations

Catalysis of the reactions: a 4,5-saturated-(2E)-enoyl-CoA + NADP+ = a (2E,4E)-dienoyl-CoA + H+ + NADPH, and a (2E,4Z)-dienoyl-CoA + H+ + NADPH = a 4,5-saturated-(2E)-enoyl-CoA + NADP+.

Identifier: GO:0008670
Parent terms: is a oxidoreductase activity, acting on the CH-CH group of donors, NAD or NADP as acceptor
Aspect: molecular function
Evidence codes: IBA biological aspect of ancestor

Genes annotated directly (3):
- decr-1.2 (putative 2,4-dienoyl-CoA reductase decr-1.2): enables, IBA
- decr-1.1 (putative oxidoreductase F53C11.3): enables, IBA
- decr-1.3 (putative 2,4-dienoyl-CoA reductase 3): enables, IBA
